Organism: Gallus gallus
Source: Gene Ontology annotations
Aspect: biological process
Evidence codes: IBA biological aspect of ancestor; IEA electronic annotation

Genes annotated directly (3):
- BOP1 (block of proliferation 1): involved in, IEA
- PES1 (pescadillo ribosomal biogenesis factor 1): involved in, IEA
- WDR12 (WD repeat domain 12): involved in, IBA; IEA

Genes annotated directly: involved in, IBA (5):
FTSJ3, NSA2, RPF1, RRP15, URB1

Further genes annotated to more specific terms (15):
RPS21 RRP9 EXOSC10 FCF1 RRS1 EXOSC2 ERI1 EXOSC3 EXOSC1 POP1 ERI2 ERI3 NOL9 EXOSC8 RPL37

GO term: maturation of 5.8S rRNA from tricistronic rRNA transcript (SSU-rRNA, 5.8S rRNA, LSU-rRNA)
Any process involved in the maturation of an rRNA molecule originally produced as part of a tricistronic rRNA transcript that contained the Small SubUnit (SSU) rRNA, the 5.8S rRNA, and the Large SubUnit (LSU) rRNA, in that order, from 5' to 3' along the primary transcript.
Identifier: GO:0000466
Parent terms: is a maturation of 5.8S rRNA
Child terms with annotated genes: endonucleolytic cleavage in ITS1 to separate SSU-rRNA from 5.8S rRNA and LSU-rRNA from tricistronic rRNA transcript (SSU-rRNA, 5.8S rRNA, LSU-rRNA) (5); cleavage in ITS2 between 5.8S rRNA and LSU-rRNA of tricistronic rRNA transcript (SSU-rRNA, 5.8S rRNA, LSU-rRNA) (3); exonucleolytic trimming to generate mature 3'-end of 5.8S rRNA from tricistronic rRNA transcript (SSU-rRNA, 5.8S rRNA, LSU-rRNA) (8)
